Centrosome
Homo sapiens, Harmonizome dataset COMPARTMENTS Text-mining Protein Localization Evidence Scores 2025

A structure comprised of a core structure (in most organisms, a pair of centrioles) and peripheral material from which a microtubule-based structure, such as a spindle apparatus, is organized. Centrosomes occur close to the nucleus during interphase in many eukaryotic cells, though in animal cells it changes continually during the cell-division cycle. (Gene Ontology, GO_0005813)

Link: http://amigo.geneontology.org/amigo/term/GO:0005813
Set type: cellular component
Association: protein-cellular component associations from automated text-mining of biomedical literature
Measurement: association by text-mining

Genes (1000):
PCNT, PLK1, CNTLN, PLK4, AURKA, AURKB, CPAP, CDK1, SASS6, CDK5RAP2, NIN, NEK2, CCP110, CEP192, KIF11, CEP135, CETN2, TP53, CEP152, NUMA1, CEP164, CEP63, AKAP9, STIL, OFD1,
NEDD1, CEP290, AURKC, CDK2, CCNB1, KIFC1, ASPM, CETN1, TPX2, WDR62, BUB1B, ARL13B, BRCA1, CEP170, CKAP5, CROCC, TACC3, CCNA2, IFT88, KIF2C, CEP131, NDEL1, CHEK1, CEP250, CNTROB,
CENPE, CDC20, CCNA1, PCM1, CEP120, CEP55, INCENP, MCPH1, CCNL2, NDE1, BBS4, H3-3B, CEP97, H3-5, H3-4, H3-7, H3C13, ESPL1, ALMS1, MAPRE3, MYC, NDC80, BUB1, ATM, TUBGCP3,
CHEK2, H2BC21, CNTRL, ODF2, CTNNB1, NEK9, CEP350, CDC25C, BLOC1S2, NINL, KIF2A, RPGRIP1L, CDC25B, IFT20, TUBG1, RAB8A, DCTN1, PTTG1, AKT1, TUBGCP4, TUBGCP6, CENPF, CENPA, BIRC5, WEE1,
CEP83, BRCA2, CAMSAP3, CLIP1, TUBGCP2, PTTG2, KIF23, CDC42, POC5, PHC3, KIF3A, SUN1, DLGAP5, DCTN2, HDAC6, CEP72, PLK2, PLK3, CEP57, MYH14, CAMSAP2, HAUS6, MDM2, CEP295, PDE4DIP,
RHOA, CDCA8, KIAA0586, CETN3, CCND1, NPM1, TTBK2, GOLGA2, RAB11A, GAPDH, CDC14A, SHH, KIZ, NEK6, NPHP1, BBS1, TUBGCP5, RCC1, NPHP4, DISC1, TMEM67, BUB3, NEDD9, PARD3, SFI1,
SCLT1, CLASP1, CEP89, MTOR, MZT1, PIK3CA, NEK8, CDC25A, ECT2, CEP20, KIF4A, RAB3IP, KIF24, INVS, NEK1, BICD2, SDCCAG8, SYNE2, CDK4, LRRC45, POC1B, KIF2B, CDPF1, POC1A, GSK3B,
IQCB1, TUBE1, C2CD3, RABIF, TP53BP1, PLK5, SLCO6A1, PIK3CG, SYNE1, EGFR, CLASRP, CSPP1, PIK3CB, CLSTN1, DYNC1H1, SRC, CDKN2A, H2BW2, H2BC15, H2BK1, H2BC14, H2BC12L, H2BC3, H2BW1, TACC1,
H2BC9, H2BC13, H2BC1, H2BC17, H2BC18, H2BC12, H2BC26, H2BC11, MKS1, TTK, H2BC4, GATD3, SUN2, LGALS4, SGO1, H2BC5, FBF1, SPAST, SMOX, STMN1, CC2D2A, GLI1, AHI1, CCNB2, BBS2,
USP28, E2F1, PARP1, BARD1, CEP78, CLASP2, RACGAP1, CDC6, NUF2, KNL1, CEP43, KIF20A, HMMR, CEP128, CDK5, TACC2, ERBB2, TUBD1, PIBF1, ANLN, TCHP, PTEN, PRKDC, NEK7, CDK6,
EGF, SPAG5, MORN1, NEURL4, LATS2, MAPRE1, NUMBL, CEP76, RPGR, TMEM216, RTTN, NUMB, RANBP2, FBXO5, PCNA, FOXM1, SKP1, KIF14, ERC2, BBS7, KIF15, CEP85, RAD51, PAFAH1B1, TRIP11,
PKD1, CASP3, CUL1, CALM3, CDKN1B, EMD, BBS5, RPGRIP1, XPO1, SSX2IP, CDT1, MAP4, KATNB1, CALML3, CALML6, CALML5, TNKS, CALML4, HAUS8, IFT172, IFT140, SPICE1, LMNB1, FBXW7, H2AX,
CDH17, CCNF, CDC27, CEP19, PIDD1, CCDC14, BTRC, ZW10, MAP7, BCL2, ESR1, HASPIN, RANGAP1, NPHP3, PKHD1, HOOK3, TGFB1, PTCH1, MYCN, AXIN1, HAUS1, MAD2L1, CHFR, GLI3, ABL1,
IFT27, DVL1, KIF7, SSTR3, TRIM37, DNAH8, RAB6A, CAMSAP1, TUBA1A, PHGDH, HSP90AA1, CAMKMT, PROC, BBS9, LATS1, NUSAP1, ARL3, GORASP1, RANBP1, KIF18A, CEP41, DEUP1, HSP90AB1, CEP162, SCRIB,
GLI2, BORA, VPS72, MASTL, PRKACB, WRAP73, JTB, PRKACG, CEP44, CDC5L, MARK2, BBS10, KIFC3, FZR1, CDH2, RAD50, BICD1, CRADD, CFL2, NME7, GOLPH3, TTC21B, DYNLT1, UBE2C, MAPK3,
BBS12, HSPA4, KIAA0753, TUB, MACF1, TOP2A, PARD6A, DYNLL1, RB1, PPP4C, STK11, BRAF, SOX2, ORC6, SERPINA2, CCNE1, OLA1, IFT52, IFT57, FN1, STAT3, AKAP1, JUN, IFT80, DVL2,
TERT, CENPS-CORT, INS, CENPU, ANXA5, H1-0, USP44, RILPL1, ZCCHC7, CBY1, LMNB2, KATNA1, KIF3B, MDC1, RAD21, H2AC19, DYNC2H1, B9D2, SYNE4, H2AC20, MARK4, UNC119, DYNC1LI1, RAB5A, ZWINT,
CD8A, NUP133, GOLGB1, CTTN, NEK5, B9D1, FOXJ1, PPP1CC, HCLS1, USP33, CASP2, IQGAP1, HAUS5, IFT81, WDR19, VCL, MSN, NUDC, PAX6, CDK11B, ZNF335, CENPC, RAB10, VANGL2, USP9X,
E2F4, LCA5, GADD45A, CEP104, FLNA, PLEK2, PDE4D, RASSF1, FBXW5, NEK11, GCC2, PLEK, SPOUT1, BCL2L1, GOLGA3, TNKS2, PRKCZ, XRCC6, EZR, FAM161A, IFT54, MYO5A, HAUS3, SUFU, IFT74,
SYNE3, ARL2, CDKN3, TUBB2A, ODF1, NUP98, TJP1, WAS, SNAI1, TCTN2, SIRT2, PIK3C3, KASH5, YWHAE, CEP112, RBBP8, PXDN, FANCD2, CLSPN, PARP3, KIF5B, TMEM201, HIF1A, MCL1, CCNB3,
CD4, RANBP9, DCX, MAP2K1, MCRS1, XRCC5, LMNA, CCND2, FMNL1, ZNF365, LIMK1, CCDC66, SEPTIN7, ATAT1, TBCCD1, FIGN, MYBL2, PLEC, ILK, SPAG4, SLC6A4, MAP9, TUBG2, UBE3A, EHD1,
MINK1, TOPBP1, MTO1, E2F3, SPATC1, SAV1, GPR161, CDC7, TCTN1, LCK, ARHGEF2, ATRIP, POU5F1, CYLD, CDC16, HDAC9, MCIDAS, MAPT, NFKB1, CSNK1D, PPP1R35, FAM110B, FYN, NES, TUBB3,
HOOK1, ZNF207, SMC3, RIC8A, BAX, SSNA1, RCC1L, TROAP, TUBA4A, ROCK1, CD44, PPP6C, NEK10, ZUP1, SIK2, FMN2, TERF1, DDB1, CSNK1A1, STK38, ANKRD26, IFT43, CCNE2, HDAC1, RDX,
IKBKG, CDK11A, WDR35, SGO2, BBIP1, GORASP2, CUL3, SPC24, TNF, STARD9, TUBB2B, CRTAC1, KIF18B, CENPB, SUN5, ZWILCH, EP300, KAT2B, KLC1, EOMES, CDK7, TBCD, DNM2, DYNC2LI1, MAD1L1,
E2F2, MAP1B, ANKRD6, FGFR1, CEP70, HYDIN, GOLGA1, RAN, PDGFRA, CKS1B, WNT5A, TRAPPC14, TCTN3, RAB29, RNF8, AKNA, MCM5, MZT2A, TMEM237, NEK4, NRAS, SCYL1, TSC2, ANKS6, IFT25,
KIF17, CDC45, CIMAP3, RAB11FIP3, SKA1, FANCA, WNT3A, AXIN2, CENPI, ANKLE2, KLF14, REC8, PALB2, NUP62, GLB1, PGR, CC2D1A, BANF1, PFN1, PRC1, PALS1, ERCC6L, KNSTRN, PPP1CA, HYLS1,
IFT122, PRICKLE3, RPS14, USP7, ROCK2, RELN, NCAPG, PTK2, KIF20B, CEP85L, NANOG, INPP5E, XRCC1, NOTCH1, YAP1, ATRX, RBX1, GIT1, MDM4, CPEB1, ARF1, IL6, CPLANE1, PDE6D, DIAPH3,
DSN1, CCND3, TULP3, CLTC, MAPK1, MCM3, NUP107, MYO5B, AHCTF1, PPP4R1, KIFAP3, MCHR1, GABARAP, LAMP1, CMKLR2, TUBA8, LEMD3, H2AZ2, BECN1, RPS6KB1, RINT1, TIAM1, EVI5, DNMT1, PRKD1,
ORC4, CUL4A, TMEM231, WDR90, CD274, NUP153, EZH2, LZTS2, HSPA8, WASL, BCL2L11, ACTR1A, TTC8, REXO2, PPP1CB, EEA1, HRAS, PCARE, MLH1, RALA, ARPC1B, TGOLN2, TRIP13, TLN1, CREB1,
CDKN1C, TOPORS, PROM1, CCDC141, ZEB1, KIF1A, PPP2CA, LBR, PARP6, GAS2L1, PFN3, PMCH, BCR, FGFR3, E2F5, GTSE1, CUX1, STK25, JAK2, TUBA1B, NTRK1, CEP170B, DZIP1, ARL13A, KAT2A,
CDCA5, PRICKLE2, PATJ, CIB3, SMAD4, HAUS2, KLC3, TLN2, RNASE3, NCAPD3, UBE2S, TBK1, CCDC61, BRSK1, CDCA2, IGF1, RAB35, DVL3, CCNO, GMNC, CASP8, TBC1D32, DYRK3, GLIS2, MEI1,
GPSM2, KAT5, MAPK8, FAM110A, PFN4, ALK, RAD51C, MZT2B, TBCE, CTCF, PDGFRB, TBL1X, FLT3, NCAPD2, SKA3, DYNC2I2, OCRL, BANF2, TBR1, SEPTIN2, KLF4, PAK4, KIF5C, MCM4, ULK1,
XRCC3, SMC4, ARHGAP1, MELK, RILPL2, CTNND1, SIRT1, PRICKLE4, CLTCL1, ENSA, TTL, EPB41, RRM2, CENPO, CENPT, GABARAPL1, EMX1, VCP, ADD1, SACK1D, IFT46, KNTC1, NUP214, LRRK2, TTLL10,
KIF22, BCAR1, SPATA7, PPP1R12A, XRCC4, CDK20, MMP9, MAGOHB, RGPD2, CTRL, NR1I2, CDK3, RASSF7, PARP2, SMARCA4, TEDC1, NEDD8, NF1, GAK, SNAI2, GABARAPL2, CHKA, MCM6, SLC25A15, DIDO1,
PPP4R2, DYRK1A, SUMO1, EFHC1, H4C7, DYNC1LI2, IFNG, PDE4A, KIF9, SUN3, CYCS, DYRK2, XPA, IL2, WRN, HAUS7, SQSTM1, CDC23, MSH2, CEP126, STUB1, APP, NCAPH, CDK9, CCDC88A,
RAB4A, TEKT1, CUL2, CFAP53, NUP93, NF2, UXT, FANCI, DIAPH1, IL1B, SMC1A, KIT, CDC42BPA, BCCIP, NUP85, RUVBL1, GOLGA4, DNAAF4, SEPTIN9, PARG, GRB2, ERCC1, CUL7, DIABLO, STK24,
DHDDS, USH2A, SPAG6, IFT70B, FBL, RAPGEF3, VPS4A, MYH10, DYNC2I1, WDPCP, RAD17, ARF6, RAB40AL, RAD51D, RND3, ANAPC11, FHOD1, RAB8B, RAB27A, CD34, NUDCD2, EML1, TSG101, ANAPC10, CENATAC,
ZNF436, IGF1R, ATG5, ZNF44, TCP1, PRPF31, FSCN1, CASP9, DHFR, DAXX, CENPH, TSGA10, TUBA1C, DOCK7, FGF8, RAC2, FOXO1, TUBB6, PPP2R1A, ZNF629, FOXO3, PPP1R7, DTL, TPPP, INTU,
LRRCC1, MSH6, RACK1, XRCC2, EIF4EBP1, SPATA6, MPHOSPH9, IFT22, ZNF763, EXO1, ZNF501, HTR6, CCDC88C, CDKN2B, KIF1C, FAT4, ARHGAP35, ARRB2, PIWIL1, FMR1, XIAP, ZNF395, AGFG1, TFRC, PPP2R2A,
RAD9A, CKAP2, TPR, TNPO1, HDAC3, DNAH5, GFAP, LOX, KIF19, ZAP70, PPIE, DIXDC1, CCDC28B, RPS6KA1, TTLL6, VHL, CLIP2, MYO5C, RTRAF, SPATC1L, PMFBP1, EIF4E, MTCL1, ACTG1, HJURP
